# MP_DECREASED_URINE_URIC_ACID_LEVEL

Organism: Mus musculus
Source: MSigDB 2026.2.Mm, Mammalian Phenotype Ontology

abnormally low amount in the urine of the final oxidation product of purine catabolism in humans and primates, but which in rodents and most other mammals is normally is further oxidized by uricase to allantoin that is excreted in the urine

Members (12):
Aprt Slc17a3 Slc22a8 Scube3 Slc22a6 Upk2 Mocs2 Oit3 Kctd1 Umod Slc12a1 Mocs1

Exact source: MP:0011424
